Compound: PD228466
Species: Homo sapiens
Database: Probes & Drugs

Targets (6):
- KMT2A (lysine methyltransferase 2A): biochemical pActivity 4.95
- CYP1A2 (cytochrome P450 family 1 subfamily A member 2): biochemical pActivity 4.9
- CYP2C9 (cytochrome P450 family 2 subfamily C member 9): biochemical pActivity 4.85
- AMPC: biochemical pActivity 4.25
- CYP2C19 (cytochrome P450 family 2 subfamily C member 19): biochemical pActivity 5.25
- MEN1 (menin 1): biochemical pActivity 4.95
